Organism: Homo sapiens
Source: miEAA, MNDR precursor

microRNAs (528):
hsa-mir-1323, hsa-mir-450b, hsa-mir-454, hsa-mir-1-2, hsa-mir-520g, hsa-mir-153-1, hsa-mir-381, hsa-mir-485, hsa-let-7a-3, hsa-mir-150, hsa-mir-449c, hsa-mir-7-2, hsa-mir-378f, hsa-mir-151b, hsa-mir-3148, hsa-mir-1285-2, hsa-mir-375, hsa-mir-1275, hsa-mir-505, hsa-mir-194-1, hsa-mir-134, hsa-mir-509-1, hsa-mir-501, hsa-mir-512-1, hsa-mir-1207,
hsa-mir-551a, hsa-mir-509-3, hsa-mir-211, hsa-mir-744, hsa-mir-367, hsa-mir-205, hsa-mir-96, hsa-mir-323b, hsa-mir-552, hsa-mir-32, hsa-mir-658, hsa-mir-3196, hsa-mir-328, hsa-mir-181a-1, hsa-mir-371a, hsa-mir-320d-1, hsa-mir-514a-3, hsa-mir-516a-2, hsa-mir-648, hsa-mir-126, hsa-mir-128-1, hsa-mir-422a, hsa-mir-378i, hsa-mir-577, hsa-mir-218-2,
hsa-mir-584, hsa-mir-378b, hsa-mir-33b, hsa-mir-590, hsa-mir-1271, hsa-mir-601, hsa-mir-188, hsa-mir-1909, hsa-mir-377, hsa-mir-17, hsa-mir-1258, hsa-mir-129-1, hsa-mir-139, hsa-mir-1266, hsa-mir-181b-1, hsa-mir-548a-2, hsa-mir-632, hsa-mir-361, hsa-mir-519a-2, hsa-mir-195, hsa-mir-25, hsa-mir-19a, hsa-mir-1181, hsa-mir-152, hsa-mir-515-1,
hsa-mir-521-2, hsa-mir-208a, hsa-mir-495, hsa-mir-20a, hsa-mir-378g, hsa-mir-1302-4, hsa-mir-3151, hsa-mir-125b-2, hsa-mir-181a-2, hsa-mir-519c, hsa-mir-548c, hsa-mir-106b, hsa-mir-621, hsa-mir-376b, hsa-mir-302a, hsa-mir-510, hsa-mir-933, hsa-mir-493, hsa-mir-4306, hsa-mir-1290, hsa-mir-602, hsa-mir-373, hsa-mir-183, hsa-mir-146a, hsa-mir-660,
hsa-mir-301b, hsa-mir-3130-1, hsa-mir-224, hsa-mir-98, hsa-mir-124-1, hsa-mir-143, hsa-mir-214, hsa-mir-567, hsa-mir-598, hsa-mir-1256, hsa-mir-296, hsa-mir-320d-2, hsa-mir-181b-2, hsa-mir-944, hsa-mir-144, hsa-mir-335, hsa-mir-425, hsa-mir-3186, hsa-mir-1202, hsa-mir-610, hsa-mir-29b-1, hsa-mir-513a-2, hsa-mir-550a-3, hsa-mir-1245a, hsa-mir-519e,
hsa-mir-365b, hsa-mir-522, hsa-mir-199a-2, hsa-mir-128-2, hsa-mir-148b, hsa-mir-548d-2, hsa-mir-7-1, hsa-mir-1245b, hsa-mir-941-1, hsa-mir-605, hsa-mir-26a-1, hsa-mir-411, hsa-mir-497, hsa-mir-193b, hsa-mir-661, hsa-mir-324, hsa-mir-136, hsa-mir-103a-2, hsa-mir-135a-2, hsa-mir-758, hsa-mir-30d, hsa-mir-564, hsa-mir-625, hsa-mir-92b, hsa-mir-659,
hsa-mir-608, hsa-mir-448, hsa-let-7f-1, hsa-mir-941-4, hsa-mir-124-3, hsa-mir-378h, hsa-mir-514a-1, hsa-mir-196a-2, hsa-let-7a-2, hsa-mir-340, hsa-mir-20b, hsa-mir-1231, hsa-mir-147a, hsa-mir-223, hsa-mir-184, hsa-mir-650, hsa-mir-378c, hsa-mir-345, hsa-mir-16-2, hsa-mir-622, hsa-mir-557, hsa-mir-1302-2, hsa-mir-221, hsa-let-7g, hsa-mir-526a-1,
hsa-mir-451b, hsa-mir-1301, hsa-mir-99a, hsa-mir-421, hsa-mir-718, hsa-mir-346, hsa-mir-137, hsa-mir-193a, hsa-mir-487b, hsa-mir-212, hsa-mir-26a-2, hsa-mir-378e, hsa-mir-633, hsa-mir-27a, hsa-mir-671, hsa-mir-1233-1, hsa-mir-1234, hsa-mir-342, hsa-mir-410, hsa-mir-544b, hsa-mir-133b, hsa-mir-1273c, hsa-mir-596, hsa-mir-23a, hsa-mir-132,
hsa-mir-647, hsa-mir-766, hsa-mir-34c, hsa-mir-1305, hsa-mir-642a, hsa-mir-148a, hsa-mir-548a-3, hsa-mir-655, hsa-mir-520h, hsa-mir-101-1, hsa-mir-509-2, hsa-mir-517a, hsa-mir-302f, hsa-mir-127, hsa-mir-615, hsa-mir-1303, hsa-mir-300, hsa-mir-10a, hsa-mir-206, hsa-mir-518a-1, hsa-mir-1229, hsa-mir-320b-1, hsa-mir-186, hsa-let-7c, hsa-mir-140,
hsa-mir-506, hsa-mir-138-2, hsa-mir-298, hsa-mir-1228, hsa-mir-483, hsa-mir-1299, hsa-mir-1302-8, hsa-mir-550a-2, hsa-mir-338, hsa-mir-217, hsa-mir-369, hsa-mir-198, hsa-mir-1915, hsa-mir-196b, hsa-mir-155, hsa-mir-638, hsa-mir-514a-2, hsa-mir-99b, hsa-mir-1827, hsa-mir-3179-3, hsa-mir-9-1, hsa-mir-191, hsa-mir-490, hsa-mir-885, hsa-mir-141,
hsa-mir-513a-1, hsa-mir-518f, hsa-mir-30c-1, hsa-mir-124-2, hsa-mir-190a, hsa-mir-153-2, hsa-mir-200b, hsa-mir-500b, hsa-mir-3179-1, hsa-mir-28, hsa-mir-216b, hsa-mir-372, hsa-mir-31, hsa-mir-320c-1, hsa-let-7f-2, hsa-mir-409, hsa-mir-450a-1, hsa-mir-583, hsa-mir-92a-2, hsa-mir-182, hsa-mir-640, hsa-mir-384, hsa-mir-539, hsa-mir-518c, hsa-mir-517c,
hsa-mir-326, hsa-mir-520d, hsa-mir-92a-1, hsa-mir-591, hsa-mir-18b, hsa-mir-488, hsa-mir-711, hsa-mir-637, hsa-mir-542, hsa-mir-484, hsa-mir-376c, hsa-mir-374a, hsa-mir-21, hsa-mir-561, hsa-mir-370, hsa-mir-133a-2, hsa-mir-1296, hsa-mir-524, hsa-mir-592, hsa-mir-432, hsa-mir-941-3, hsa-mir-138-1, hsa-mir-142, hsa-mir-1302-6, hsa-mir-520c,
hsa-let-7e, hsa-mir-192, hsa-mir-147b, hsa-mir-760, hsa-mir-646, hsa-mir-297, hsa-mir-27b, hsa-let-7b, hsa-mir-216a, hsa-mir-503, hsa-mir-320a, hsa-mir-197, hsa-mir-10b, hsa-mir-3940, hsa-mir-378d-1, hsa-mir-525, hsa-mir-523, hsa-mir-1302-7, hsa-mir-452, hsa-mir-628, hsa-mir-424, hsa-mir-9-3, hsa-mir-187, hsa-mir-526a-2, hsa-mir-519b,
hsa-mir-520a, hsa-mir-34b, hsa-mir-1249, hsa-mir-516b-1, hsa-mir-1233-2, hsa-mir-210, hsa-mir-30e, hsa-mir-301a, hsa-mir-200a, hsa-mir-149, hsa-mir-376a-1, hsa-mir-571, hsa-mir-378a, hsa-mir-218-1, hsa-mir-331, hsa-mir-215, hsa-mir-520b, hsa-mir-507, hsa-mir-512-2, hsa-mir-376a-2, hsa-mir-499b, hsa-mir-642b, hsa-mir-518e, hsa-mir-151a, hsa-mir-603,
hsa-mir-181c, hsa-mir-2355, hsa-mir-548a-1, hsa-mir-1286, hsa-mir-107, hsa-mir-30b, hsa-mir-765, hsa-mir-599, hsa-mir-29c, hsa-mir-449a, hsa-mir-363, hsa-mir-30c-2, hsa-mir-575, hsa-mir-636, hsa-mir-548b, hsa-mir-451a, hsa-mir-103b-2, hsa-mir-320b-2, hsa-mir-1469, hsa-mir-378d-2, hsa-mir-617, hsa-mir-125b-1, hsa-let-7i, hsa-mir-652, hsa-mir-1471,
hsa-mir-135b, hsa-mir-199b, hsa-mir-154, hsa-mir-122, hsa-mir-4257, hsa-mir-329-1, hsa-mir-103b-1, hsa-mir-145, hsa-mir-1293, hsa-mir-1179, hsa-mir-19b-1, hsa-mir-18a, hsa-mir-502, hsa-mir-383, hsa-mir-1227, hsa-mir-105-2, hsa-mir-3130-2, hsa-mir-508, hsa-mir-2110, hsa-mir-299, hsa-mir-302c, hsa-mir-22, hsa-mir-657, hsa-mir-320c-2, hsa-mir-101-2,
hsa-mir-922, hsa-mir-196a-1, hsa-mir-337, hsa-mir-450a-2, hsa-mir-1322, hsa-mir-105-1, hsa-mir-3163, hsa-mir-504, hsa-mir-339, hsa-mir-668, hsa-mir-15a, hsa-mir-1260a, hsa-mir-663a, hsa-mir-222, hsa-mir-520f, hsa-mir-330, hsa-mir-491, hsa-mir-1246, hsa-mir-16-1, hsa-mir-2861, hsa-mir-329-2, hsa-mir-550b-1, hsa-mir-374b, hsa-mir-624, hsa-mir-7-3,
hsa-mir-526b, hsa-mir-942, hsa-mir-629, hsa-mir-630, hsa-mir-103a-1, hsa-mir-431, hsa-mir-130a, hsa-mir-499a, hsa-mir-379, hsa-mir-202, hsa-mir-513b, hsa-mir-302d, hsa-mir-429, hsa-mir-708, hsa-mir-34a, hsa-mir-494, hsa-mir-33a, hsa-mir-19b-2, hsa-mir-516a-1, hsa-mir-519d, hsa-mir-302b, hsa-mir-595, hsa-mir-572, hsa-mir-519a-1, hsa-mir-135a-1,
hsa-mir-1224, hsa-let-7d, hsa-mir-449b, hsa-mir-548d-1, hsa-mir-616, hsa-mir-200c, hsa-mir-320e, hsa-mir-767, hsa-mir-365a, hsa-mir-574, hsa-mir-550b-2, hsa-mir-518a-2, hsa-mir-106a, hsa-mir-199a-1, hsa-mir-9-2, hsa-mir-362, hsa-mir-204, hsa-mir-498, hsa-mir-1183, hsa-mir-873, hsa-mir-570, hsa-mir-612, hsa-mir-544a, hsa-mir-516b-2, hsa-mir-125a,
hsa-mir-938, hsa-mir-513c, hsa-mir-23b, hsa-mir-29a, hsa-mir-675, hsa-mir-100, hsa-mir-487a, hsa-mir-593, hsa-mir-93, hsa-mir-492, hsa-mir-325, hsa-mir-614, hsa-let-7a-1, hsa-mir-181d, hsa-mir-185, hsa-mir-455, hsa-mir-194-2, hsa-mir-30a, hsa-mir-520e, hsa-mir-1297, hsa-mir-1285-1, hsa-mir-190b, hsa-mir-133a-1, hsa-mir-24-1, hsa-mir-26b,
hsa-mir-527, hsa-mir-323a, hsa-mir-95, hsa-mir-24-2, hsa-mir-146b, hsa-mir-382, hsa-mir-489, hsa-mir-129-2, hsa-mir-569, hsa-mir-532, hsa-mir-1302-5, hsa-mir-1-1, hsa-mir-500a, hsa-mir-515-2, hsa-mir-29b-2, hsa-mir-423, hsa-mir-208b, hsa-mir-1302-1, hsa-mir-130b, hsa-mir-874, hsa-mir-550a-1, hsa-mir-433, hsa-mir-15b, hsa-mir-663b, hsa-mir-302e,
hsa-mir-521-1, hsa-mir-3179-2, hsa-mir-1302-3

microRNA set: Skin cancer
